Gene set: ion transport (GO:0006811)
Species: Caenorhabditis elegans
Database: WormEnrichr library GO Biological Process AutoRIF
Set type: genes linked to the term through PubMed papers that mention both

Genes (31):
unc-68, lag-2, glr-1, clh-1, bkip-1, lin-12, slo-2, svh-2, daf-16, cav-1, ets-4, rab-3, tax-4, mev-1, slo-1, daf-11, ipp-5, apx-1, glr-5, inx-19, egl-19, eat-2, clk-1, unc-2, tax-2,
age-1, smf-1, cav-2, skn-1, swip-10, smf-2
